Organism: Xenopus tropicalis
Source: Gene Ontology annotations
Aspect: biological process
Evidence codes: IBA biological aspect of ancestor; IEA electronic annotation

Genes annotated directly (2):
- zfpm1 (zinc finger protein, FOG family member 1): acts upstream of or within, IEA
- tox (thymocyte selection associated high mobility group box): involved in, IBA

Further genes annotated to more specific terms (25):
jagn1, cd3g, axl, LOC100489117, rag1, cd79b, relb, flt3, tnfrsf11a, batf, rabl3, lyn, cd3e, lck, cd79a, efna2, tcta, pir, csf3, eomes, kit, tpd52, itk, csf1r, sbno2

GO term: leukocyte differentiation
The process in which a relatively unspecialized hemopoietic precursor cell acquires the specialized features of a leukocyte. A leukocyte is an achromatic cell of the myeloid or lymphoid lineages capable of ameboid movement, found in blood or other tissue.
Identifier: GO:0002521
Synonyms: immune cell differentiation; leucocyte differentiation
Parent terms: is a cell differentiation; part of hemopoiesis
Child terms with annotated genes: myeloid leukocyte differentiation (9); mononuclear cell differentiation (19)
